Organism: Homo sapiens
Source: ChEA3 tissue library, ovary
Content: genes co-expressed with the factor in samples of this tissue

Co-expressed genes (300):
RP11-206L10.17, DLX1, SIX1, TBX2, NAP1L3, BAGE5, ARMC9, RP11-666A1.4, TEX15, RP11-578F21.10, SYPL2, PWWP2AP1, HGF, ARF4P4, CH17-248H7.2, RP11-746M1.2, PAX9, ID3, SOCS2, SGCZ, CTC-338M12.13, FERMT2, RP11-1252D15.1, TBX1, TWIST1,
RNASEH1P1, DPPA3P3, PGPEP1L, AC104451.2, RP11-589M4.4, RP11-12A20.12, CALML6, RIPPLY2, AC055876.1, MED15P4, TRBV26OR9-2, MSX2P1, RBM17P4, UBE2Q2P11, RP11-326C3.16, AC018696.1, TBX10, SATB1, CXADRP3, CALHM4, LHX8, LTK, SEPTIN14P8, RP11-485O14.1, RP11-776K3.1,
RP11-746P2.5, MAB21L2, EPOP, MEIOB, CDC50B, RDH10, NR2F1, MREGP1, SHC1, CTD-2160D9.1, RP11-323I15.3, CH17-232I21.1, LBX1, RPS26P34, EVA1B, AC009477.7, FBP2, ITPKA, AC136616.1, SOX8, NF1P8, GNG8, RP11-348H3.4, CTA-714B7.4, BRD2,
PBX3, ANO3, STARD4, DUX4L37, PLPP7, PRSS51, RP11-536C10.9, ZBTB5, ARMCX2, NES, ZNRF2P1, RP11-17M15.2, ISL2, EMP1, PFN1P4, METAP1D, RP11-404K5.1, RBPMS2, HES6, AC006026.9, RP11-756P10.1, DDX43P3, CIMAP1D, RP11-927P21.4, GNPNAT1,
RP11-1134I14.4, SPRY2, PLPPR3, GJA1, RP11-746P2.3, ELOVL4, RP11-340E6.1, RPL12P42, RP11-91K8.2, CDC42EP5, RP11-669B18.1, FZD8, RP13-766D20.1, CCDC8, PFN4, RSAD1, ZDHHC20P1, NCAM2, RP11-1042B17.2, MAP3K14, HNRNPA1P31, CTC-260E6.2, MAFA, MMRN1, RP11-632K20.8,
RPS26P4, TYRP1, AC008759.1, FAM27B, RP11-846F4.11, CTD-2021A8.2, HOXB9, LONRF2P2, SRSF2, RP11-368M16.9, RP11-110I1.5, CTD-2021A8.3, IGF2BP1, RP11-1112G13.3, BANF1P2, KCNQ2, JAM3, EFR3B, HOXC10, RNASEH1P2, CTD-2126E3.5, SCML2, AC016629.7, LA16C-2F2.5, RP11-356O22.4,
MAT2A, PGBDF, RP11-777B9.4, CBX6, HBQ1, ATP8B2, HTR1F, RP11-810K23.9, TIMP1, AC243734.1, PRSS3P4, MRPS36P2, CXXC4, RP11-810K23.10, PCOLCE, RP11-22B23.2, CHD1L, LL0XNC01-240C2.1, CPT1C, AC092013.1, RP11-452G18.2, RP11-671M22.4, ELOCP19, POGLUT3, DUX4L50,
RP11-494O16.3, AC107081.1, CRACR2B, RP11-263C16.2, AP000648.6, RP11-405L18.4, KAZALD1, RP11-459D22.1, VMO1, RTN4, TMEM89, HMGB3P18, IGLV5-52, HOXC6, GATA2, LINC01556, LINC00265-2P, FAM156A, RP11-649E7.8, RCOR1, Z69890.1, CBARP, SRRT, RP11-274E7.2, RP11-80H5.5,
CDRT15, DDX39B, RPS21P1, AC034198.7, RP11-50D9.4, RP11-12A20.13, PWP2, LUC7L, HOXB5, SRSF5, RPL23AP60, ROBO1, PFN1P6, DIRAS1, ID1, RP11-490D19.8, SNRPGP4, PNKP, RP11-452J6.2, PTH2, SAPCD2, RP11-49K24.5, RPL23AP64, FOXL2, PDIA3P2,
CTA-246H3.11, DDX42, GSTM3P1, GTF2IP22, NAALAD2, LUC7L3, RP11-454L9.2, RPL23AP84, HMGB1P29, DELE1, STK40, AL589743.1, CFH, FOXN4, WDR55, NRGN, RAB34, OR4K7P, AL355480.4, CNNM1, RP11-435I10.5, HOXB2, LTBP4, LCE5A, GLI1,
HCG9P5, FGD1, EME2, SHISA7, TUBB4B, LENG8, RP11-34P13.15, AC005786.3, AC010525.5, RP5-1142J19.2, HBZ, SLC6A10P, CDK2AP2P3, SSBP4, FHL3, COX7BP1, TMEM41B, HOXB6, GFY, CCNL2, MSRB3, DKKL1, EPO, EIF4A1P2, H1-7,
RP11-1212A22.8, ANKRD34A, SNRPGP15, HMG20B, RP11-815J4.7, RP11-390G14.1, HNRNPA0, UCK2, HMOX1, RP11-763B22.11, COLGALT2, RP11-157L3.10, KB-1125A3.10, RSU1, APLP1, HTR2B, STYX, TTLL3, ARPC4-TTLL3, UTF1, KHSRP, RP11-29H23.7, VCL, ADPGK, RP1-159A19.3

Transcription factor: DLX2 (distal-less homeobox 2)
